methylglyoxal metabolic process (GO:0009438)
Homo sapiens, miEAA, GO Annotations indirect mature

microRNAs (12):
hsa-miR-135b-3p, hsa-miR-203a-3p, hsa-miR-222-3p, hsa-miR-26b-5p, hsa-miR-3674, hsa-miR-3929, hsa-miR-4438, hsa-miR-4478, hsa-miR-5680, hsa-miR-6806-5p, hsa-miR-92a-3p, hsa-miR-92b-3p
